Alopecia immunodeficiency
Homo sapiens, Enrichr library Rare Diseases AutoRIF Gene Lists

Set type: genes associated with a disease
Resource: https://amp.pharm.mssm.edu/geneshot/

Genes (62):
AIRE, ASL, ATM, BCL2L1, BID, C2, C3, CCL5, CCR4, CD19, CD27, CD33, CD4, CHD7, CIT, DCLRE1B, DCLRE1C, DSG3, DST, EDA, EYA1, FOXN1, FOXP3, GSDMD, HLA-A,
HLA-B, HOXA3, ICAM1, IKBKB, IKBKE, IKBKG, IL17C, ITCH, KCNA4, KLHL27, KY, MAL, MCC, NFKB2, NUCLEOLIN, ORAI1, ORAI2, PAX1, PAX3, PAX9, PCNA, PIP, PIR, POMC, PTPN6,
RAG1, RAG2, RHO, RHOA, SIX1, TAT, TBX1, TEC, TLE5, TNF, TTC7A, URAHP
